Cauliflower mosaic virus: curated Gene Ontology annotations
Source: UniProt-GOA
Evidence codes: IMP mutant phenotype

negative regulation of apoptotic process (biological process, GO:0043066)
- Q3HM11 (Transactivator/viroplasmin protein): involved in, IMP PMID:23071821

symbiont-mediated perturbation of host transcription (biological process, GO:0052026)
- Q3HM11: involved in, IMP PMID:23071821

symbiont-mediated suppression of host apoptosis (biological process, GO:0033668)
- Q3HM11: involved in, IMP PMID:23071821
